Organism: Homo sapiens
Source: Enrichr library Rummagene signatures
Set type: gene sets mined from supplementary tables of open-access papers
Resource: https://rummagene.com/

Labelled down (521):
ABHD2 ACRBP ACSM2A ACSM2B ADAM33 AIFM3 AIP AKR1C1 AKR1C2 AKR1C3 AKR1C4 AMD1 ANAPC10 ANGPTL4 ANGPTL6 ANKAR ANKRD34A ANKRD45 ARHGAP33 ARHGAP40 ARL4D ARMC2 ATAD3A ATAD3B ATAD3C
ATCAY ATG101 ATG4D ATP1A3 B3GNT9 BAG4 BCL10 BCL7C BHLHE22 BLOC1S3 BLVRB BMP6 BRSK1 BZW1 C1QL4 CA5B CABP7 CACNG7 CAMK2N2 CARMIL1 CATIP CCDC157 CCDC175 CCDC194 CCDC25
CCER2 CCK CCL25 CCNB1IP1 CCNE2 CCNQ CD37 CD74 CD79A CDC26 CDC42EP5 CDNF CEACAM21 CELA3A CELA3B CENPW CFP CGAS CGB1 CGB2 CGB3 CGB5 CGB7 CGB8 CHAMP1
CITED1 CKM CKS2 CLEC18A CLEC18B CLEC18C CLEC2D CNBD2 CNFN CNN1 CNOT6L COPS9 COX4I2 COX7B CRIPT CRLF1 CSDC2 CT47A1 CT47A10 CT47A11 CT47A12 CT47A2 CT47A3 CT47A4 CT47A5
CT47A6 CT47A7 CT47A8 CT47A9 CT47B1 CT47C1 CTAG1A CTAG1B CUL2 CWC25 CXCL14 CYP2D6 CYP2D7 DAAM2 DACT3 DAZAP2 DBP DCC DDIT3 DEFB124 DERL3 DGKG DIO3 DIRAS1 DKKL1
DNAAF3 DNAJB1 DNAL1 DNLZ DNMT1 DOP1A DPM3 DPPA3 DPPA5 DYNLL1 EBF1 EEF1E1 EEF2KMT EFCAB10 ELFN2 ELOB ELOC ENY2 EPHX1 EPN1 EPS8L1 ERFL ERH ESS2 ETV1
EVI5L EVX2 EXOC3L2 EYA2 F8A1 F8A2 F8A3 FAM110D FAM43A FAM78B FAM86B1 FAM86B2 FAM89A FANCB FBXO27 FMC1 FMC1-LUC7L2 FOSB FOXA3 FOXN2 FOXO3 FSD1 FSD2 FTCD FUT2
FUT2BP GABPA GABRP GADD45B GAL3ST1 GDF9 GFI1 GFY GGT5 GLB1L GNPDA2 GPATCH11 GPATCH3 GPHA2 GPR143 GPR50 GPRIN1 GSC GTF2IRD2 GTF2IRD2B GZMM H2AC4 H2AC8 H2BC13 H2BC5
H3C13 H3C14 H3C15 HAS2 HAS3 HAT1 HCN2 HEXIM1 HIPK3 HNF1A HPF1 HSD17B14 HSPA12B ICAM5 IFT80 IGF2 IL17C IL3RA INKA1 INO80B INPP5J IQCK JAM2 JKAMP KANTR
KCNA7 KCNE5 KCNG1 KCNJ4 KCNN1 KDM1B KDM3A KLF2 KLHL3 KLK11 KLK14 KLK6 KRTAP10-1 KRTAP10-10 KRTAP10-11 KRTAP10-12 KRTAP10-2 KRTAP10-3 KRTAP10-4 KRTAP10-5 KRTAP10-6 KRTAP10-8 KRTAP10-9 LAMTOR3 LENG1
LGALS1 LGALS7 LGALS7B LHB LILRA1 LILRA2 LILRA3 LILRA4 LILRA6 LILRB1 LILRB2 LILRB5 LMBR1L LONP2 LRRC4B LRRC75B LRRK1 LRRN4 LSM14B LSM7 LYPD4 LYST MAGEB6 MAGEB6B MAGOH
MAK MAMSTR MAP1LC3B MAP1LC3B2 MAPDA MAPK11 MAST3 MCHR1 MCM9 MCMDC2 MECOM MED11 MED26 MED31 MFNG MICOS13 MISFA MISP3 MIXL1 MRPL54 MRPS24 MSL2 MSRA MTFR1 MYOCOS
NDUFA3 NGDN NKX2-2 NKX6-1 NOP53 NOTUM NPM3 NR0B2 NSA2 NSUN6 NT5M NUP155 NXPH4 NYX ODAD1 OOEP OR7C1 OR7C2 OSCAR OSER1 OVOL3 PARVG PCYT1B PDGFB PDZD4
PHEX PHF5A PKD1L3 PLA2G4C PLAUR PLVAP PMM1 PNCK POFUT2 POLR2F POLR2K POP5 PPEF1 PPIL3 PPP1R15A PPP3R1 PPY PRKCG PRKD2 PROSER1 PROSER3 PRR36 PRRG2 PRRT2 PRTN3
PTGDR2 PTGIR PTP4A1 PTRH2 PTTG1 PTTG2 PTTG3P R3HDML RAB3GAP2 RANBP2 RASAL3 RASIP1 RASL10A RASSF3 RBM15 RBMS2 RELB RFESD RIT1 RLIM RNF11 RNF122 RNF145 RNF152 RNF38
RPL10L RPL30 RPL39 RPS11 RSF1 RSPH10B RSPH10B2 RTN2 SASS6 SCAMP4 SCARF2 SCUBE1 SCYL3 SDE2 SEC14L1 SEC14L5 SELENOM SEPTIN6 SERINC1 SERTAD1 SERTAD3 SF3B6 SH3BGRL3 SH3BP1 SHFL
SIAH1 SIRPA SKOR2 SLA2 SLC16A6 SLC16A8 SLC17A9 SLC27A5 SLC2A4 SLC35F2 SLC3A1 SLC7A9 SLC8A2 SLU7 SNAI1 SNTA1 SNU13 SOWAHD SOX15 SPACA6 SPAG17 SPAG4 SSC5D STX5 SUPT4H1
SURF2 SYCE2 SYN2 SYNE4 SYNJ1 TAF1 TAF1L TAF5 TBX1 TFB2M TFPT TGIF2LX TGIF2LY THAP1 THAP11 THBS1 TIMM10 TLDC2 TMEM150B TMEM167B TMEM59L TMEM91 TNFRSF1B TOX2 TP53TG5
TRAPPC2 TRIM50 TSC22D3 TSKS TSLIG1 TSPEAR TSPO TTC16 TTC9B TUBA3C TUBA3D TUBB1 TUBG2 TWNK TYMP TZMP1 U2AF1L4 UBL5 UBOX5 UBTD1 UBXN11 UBXN7 UBXN8 UQCC4 UQCC5
USP2 VCPIP1 VSIG10L VSTM2L WDR38 WFDC2 WFDC3 YJU2 YPEL5 ZMAT5 ZNF117 ZNF280B ZNF280C ZNF354C ZNF473 ZNF486 ZNF490 ZNF506 ZNF595 ZNF597 ZNF652 ZNF653 ZNF679 ZNF708 ZNF716
ZNF718 ZNF722 ZNF726 ZNF728 ZNF732 ZNF735 ZNF830 ZNF846 ZNF90 ZNG1A ZNG1B ZNG1C ZNG1E ZNG1F ZNHIT1 ZNRD2 ZP3 ZSCAN5A ZSCAN5B ZSCAN5C ZSCAN5DP

Set: PMC9246109-pbio.3001682.s004.xlsx-deseq TypeRvsTypeII dn-Ensembl Gene ID
Study: PMC9246109
